BL7235 (MAP3K1)
Homo sapiens, Harmonizome dataset NURSA Protein Complexes

Set type: protein complex
Association: protein-protein complex associations by identification of protein in complex recovered using IP-MS
Measurement: protein complex by immuno-precipitation followed by mass spectrometry

Genes (65):
ACTG1, ADGRA3, AP2B1, CCT4, DCD, DSG1, DSP, DYNC1H1, EEF1A2, EEF1B2, EEF1G, FLNA, GAPDH, GCC2, GTF3C5, HDAC1, HMMR, HNRNPU, HSD17B10, HSD17B4, HSP90AA1, HSP90AB1, HSPA1B, HSPA1L, HSPA2,
HSPA5, HSPA6, HSPA8, HSPB1, KCTD20, KIRREL2, LARS1, LMNA, LRRC1, MAP3K1, MCM8, MEF2D, NUMA1, PCMT1, PKD1L1, PLOD3, QNG1, RBBP7, REPS1, RPL11, RPS16, RUVBL1, RUVBL2, SFPQ, SMARCE1,
SQSTM1, TARDBP, TFG, TOP2A, TPR, TUBA1C, TUBA3E, TUBB, TUBB2A, TUBB4B, TUBB6, UBP1, WASF3, WRNIP1, YAF2
